# HOXD11 (homeobox D11)

Organism: Homo sapiens
Source: ChEA3 tissue library, liver
Content: genes co-expressed with the factor in samples of this tissue

Co-expressed genes (300):
HOXD10, CCDC140, LBX1, HOXD3, HOXD8, HOXA10, RAX, PAX3, ADAMTS18, HOXA11, AKAP12, HOXA9, HOXD13, BHLHE23, APLN, UNCX, MMRN1, TXNDC5, LAMA4, HOXA5, OLIG2, CRIM1, HOXA7, FEZF1, SNAPC1,
NEUROG2, RPS20P31, VEGFC, GLCE, EPAS1, R3HDM2P1, DCHS1, TINAGL1, HSPD1P16, PLOD2, PCDH10, EGFL7, EPB41L3, INSM1, ADGRG6, TMEM158, HOXA6, SLC32A1, ACVRL1, GALNT1, NKX3-2, LOX, VWF, EHD4, ULBP1,
CAV1, IRX4, RP11-331F4.4, CH17-296N19.1, ABCA3, EDN1, EPHA8, LRCH2, SERPINE1, COL8A2, GATA2, DNAH11, MMRN2, NKX2-6, CAVIN1, PLAC1, HOXD4, FJX1, KBTBD11-OT1, KISS1, NKX6-1, MYOF, SHISA8, KIF5B, PNMA2,
RPEP1, MESTP3, CAVIN3, METRNL, CCNY, HMX2, OR10Y1P, MEST, SLC7A11, SLC6A6, CRYBG3, FLT1, BCAR1, MECOM, ECSCR, EFEMP1, NPTX1, VAX1, CNTNAP3, CDCP1, PROCR, AFAP1, NXN, ELAPOR2, SLFN11,
CEP55, CYP26C1, DNAH8, CTC-339O9.2, HOXB4, TUBB6, PFKP, PTX3, RP11-460B17.1, HOXD9, ODAD2, IGKC, RBM17P3, WFDC13, MYCT1, EEF1A1, GNA11, PECAM1, MICB, AXL, SPOCK1, SPATS2, SMURF2, MB21D2, SPACDR,
CALU, MYH9, BMP6, HOXB7, GPR161, IGLC1, P3H3, RP11-298A10.2, KSR2, KLHL4, EN2, SP9, BMAL2, TRIO, ECE1, APCDD1L, RRAD, VIM, IGHG4, RELL1, C20orf141, RP11-460N11.2, FAM43A, RAB8B, MYO5A,
SASH1, LRRC8C, MCAM, TRPC4, RAI14, PALM, NUDCD1, ARSJ, RP11-644F5.15, SWAP70, EDC3, FLNB, EVX2, LUZP1, MARCHF4, RP11-57K17.1, CEP170, PHF19, RP11-382A20.3, FRMPD4, RP11-101E3.5, SERPINB9, POLR1G, PLXNA2, FKBP14,
PTPN14, RGS20, KIAA1549L, POGLUT3, RIC1, NLRP5, TPM4, NRN1, EBF2, NCR3LG1, HMSD, SMS, RP11-366M4.8, ADAM9, KIF20A, WDFY1, LOXL2, PTDSS1, PLCB3, FOXG1, CD59, RP11-216N14.10, RP11-811O14.1, NCS1, SNX25,
CCL18, IGF2BP3, RGS5, CDH5, RP11-561N12.8, HS3ST3A1, GPR50, MAGEB1, TMPOP1, HOMER3, OSR2, PLP2, CTNNAL1, ZNF355P, KCNAB1, PLXNA4, ARHGEF28, SLC6A8, TEX29, CTAG2, LIPM, GPR176, ITGB1, GRIK5, SERPINB2,
ERICH4, EMCN, DESI2, LMNB2, DDX43P3, SNRPD2, IQGAP3, TAS2R42, GPR173, WSCD1, TEAD4, LATS2, TGFB1, PFKM, HCRTR1, MRPL17, FBLIM1, IKBIP, FLNA, HOXD12, SLC4A7, OR2BH1P, NRIP3, PAM, PNMA5,
POFUT4, TNPO1, THBS1, CT55, ABL1, PTTG1IP, ARHGAP31, C1QL4, DNASE1L1, PPM1F, AC092664.1, SGCB, RP1-99E18.2, COL13A1, RECQL, ARHGEF10, ARHGAP24, CLIC4, G6PC3, FAM131C, BMX, VWFP1, MYH16, FEZ2, P3H1,
CNTNAP3B, MYEF2, GNAI2, GTPBP4, NEUROG3, TBC1D12, LGALS2, ZDHHC13, XXYLT1, PPP1R14B, BCR, HRH1, CTD-2375G15.1, DYNC1I2, CALCRL, IQCJ-SCHIP1, AC097463.1, AC009336.19, CD9, RPSAP52, HTR1B, SINHCAF, TNFRSF10D, TFPI2, TIE1
